GOBP_REGULATION_OF_MESODERMAL_CELL_DIFFERENTIATION
Homo sapiens, MSigDB 2026.2.Hs, GO biological process

regulation of mesodermal cell differentiation

Exact source: GO:1905770

Members (6):
- MIR200C (microRNA 200c)
- MESP1 (mesoderm posterior bHLH transcription factor 1)
- WNT3A (Wnt family member 3A)
- GJA1 (gap junction protein alpha 1)
- DKK1 (dickkopf Wnt signaling pathway inhibitor 1)
- MIR150 (microRNA 150)
